# Meier-Gorlin syndrome 6

Organism: Rattus norvegicus
Source: Rat Genome Database disease ontology annotations
Evidence codes: ISO sequence orthology

A Meier-Gorlin syndrome that has material basis in heterozygous mutation in the GMNN gene on chromosome 6p22.

Genes annotated directly (1):
- Gmnn (geminin, DNA replication inhibitor): ISO from OMIM; ISO from ClinVar PMID:25741868

Identifier: DOID:0080517
Synonyms: GMNN-related condition; MGORS6
Parent terms: is a autosomal dominant disease; is a Meier-Gorlin syndrome
